Organism: Homo sapiens
Source: miEAA, miRPathDB GO Biological process mature

microRNAs (1):
hsa-miR-4799-5p

microRNA set: mineralocorticoid biosynthetic process
